# nephrotic syndrome type 18

Organism: Xenopus laevis
Source: Alliance of Genome Resources disease annotations
Evidence codes: IEA electronic annotation

A familial nephrotic syndrome that has material basis in by homozygous or compound heterozygous mutation in the NUP133 gene on chromosome 1q42.

Associated genes (2):
- nup133.S (nucleoporin 133kDa S homeolog): implicated via orthology, IEA based on NUP133 (Hsa)
- nup133.L (nucleoporin 133kDa L homeolog): implicated via orthology, IEA based on NUP133 (Hsa)

Identifier: DOID:0080393
Synonyms: NPHS18
Parent terms: is a autosomal recessive disease; is a familial nephrotic syndrome
